Gene set: MP_ABNORMAL_CHORIONIC_PLATE_MORPHOLOGY
Species: Mus musculus
Database: MSigDB 2026.2.Mm, Mammalian Phenotype Ontology
Description: any structural anomaly of the portion of the chorion from which chorionic villi develop that establish a connection with the endometrium, giving rise to the fetal portion of the mature placenta
Exact source: MP:0004560

Members (15):
- Arnt (aryl hydrocarbon receptor nuclear translocator)
- Bcas3 (BCAS3 microtubule associated cell migration factor)
- Bcl9l (B cell CLL/lymphoma 9-like)
- Ccn1 (cellular communication network factor 1)
- Commd1 (COMM domain containing 1)
- Elavl1 (ELAV like RNA binding protein 1)
- Enpp2 (ectonucleotide pyrophosphatase/phosphodiesterase 2)
- Fosl1 (fos-like antigen 1)
- Gcm1 (glial cells missing homolog 1)
- Gjb3 (gap junction protein, beta 3)
- Notch2 (notch 2)
- Pnpla6 (patatin-like phospholipase domain containing 6)
- Pparg (peroxisome proliferator activated receptor gamma)
- Spint1 (serine protease inhibitor, Kunitz type 1)
- Ss18 (SS18, subunit of BAF chromatin remodeling complex)
